Disease: porphyria
Species: Danio rerio
Database: Alliance of Genome Resources disease annotations
Description: An inherited metabolic disorder that involves certain enzymes in the heme bio-synthetic pathway resulting in the overproduction and accumulation of the porphyrins.
Identifier: DOID:13268
Synonyms: disorder of porphyrin and hem metabolism; disorder of porphyrin metabolism; hematoporphyria; porphyrias; porphyrin disorder; porphyrin disorders
Parent terms: is a inherited metabolic disorder
Child terms with annotated genes: cutaneous porphyria (3); acute porphyria (26); Hepatic Porphyrias (25)
Evidence codes: IEA electronic annotation

Associated genes (10):
- alas1 (5'-aminolevulinate synthase 1): marker via orthology, IEA based on Alas1 (Rno)
- hmbsa (hydroxymethylbilane synthase a): implicated via orthology, IEA based on HMBS (Hsa)
- epoa (erythropoietin a): implicated via orthology, IEA based on EPO (Hsa)
- hmbsb (hydroxymethylbilane synthase, b): implicated via orthology, IEA based on HMBS (Hsa)
- gbe1a (1,4-alpha-glucan branching enzyme 1a): implicated via orthology, IEA based on Agbe (Dme)
- urod (uroporphyrinogen decarboxylase): implicated via orthology, IEA based on Urod (Dme) | marker via orthology, IEA based on Urod (Rno)
- ppox (protoporphyrinogen oxidase): implicated via orthology, IEA based on Ppox (Dme)
- epob (erythropoietin b): implicated via orthology, IEA based on EPO (Hsa)
- gbe1b (1,4-alpha-glucan branching enzyme 1b): implicated via orthology, IEA based on Agbe (Dme)
- aco1 (aconitase 1, soluble): implicated via orthology, IEA based on Irp-1A (Dme)

Further genes annotated to more specific terms (21):
uros, mhc1zca, mhc1zja, mhc1zfa, abcg2a, alad, mhc1uma, mhc1zda, alas2, cpox, mhc1zea, g6pd, gstm.1, mhc1zba, cyp1a, mhc1uba, clpxa, clpxb, gstm.2, abcg2d, fech
